Organism: Arabidopsis thaliana
Source: Gene Ontology annotations
Aspect: molecular function
Evidence codes: IBA biological aspect of ancestor; IDA direct assay; IEA electronic annotation

Genes annotated directly (6):
- AT1G22100 (Inositol-pentakisphosphate 2-kinase family protein): enables, IEA
- AT1G58643 (Inositol-pentakisphosphate 2-kinase family protein): enables, IEA; IBA
- AT1G58936 (Inositol-pentakisphosphate 2-kinase family protein): enables, IEA; IBA
- AT1G59171 (Inositol-pentakisphosphate 2-kinase family protein): enables, IEA
- AT1G59312 (Inositol-pentakisphosphate 2-kinase family protein): enables, IEA; IBA
- IPK1 (inositol-pentakisphosphate 2-kinase 1): enables, IDA PMID:16107538; IEA; IBA

GO term: inositol-1,3,4,5,6-pentakisphosphate 2-kinase activity
Catalysis of the reaction: 1D-myo-inositol 1,3,4,5,6-pentakisphosphate + ATP = 1D-myo-inositol hexakisphosphate + ADP + H+.
Identifier: GO:0035299
Synonyms: inositol pentakisphosphate 2-kinase activity
Parent terms: is a inositol pentakisphosphate kinase activity
